Disease: Cor pulmonale
Species: Homo sapiens
Database: DisGeNET, all sources
UMLS: C0034072
Class: Disease or Syndrome

Score 0.1 to 0.3 (5):
- CFTR (CF transmembrane conductance regulator)
- BTK (Bruton tyrosine kinase)
- FCGR2A (Fc gamma receptor IIa)
- FLNA (filamin A)
- TGFB1 (transforming growth factor beta 1)

Score below 0.1, mostly text-mined (20):
AGTR1, AKT1, ANGPT2, VPS51, CA5A, CAV1, CAV2, CHRNA3, CHRNA5, CHRNB4, CRP, CTNNB1, ELANE, IL6, NOS3, AHSP, SELENON, ACE2, COPD, MIR200B
